# gga-miR-1809

Organism: Gallus gallus
Source: miRDB v6.0
Method: targets predicted by MirTarget, scored from 50 to 100; a score above 80 is most likely real

Predicted targets, score 80 to 90 (3):
- FHL5 (four and a half LIM domains 5)
- GUSB (glucuronidase beta)
- H6PD (hexose-6-phosphate dehydrogenase (glucose 1-dehydrogenase))

Transcript models since retired from RefSeq, score 80 or more (1):
- XM_015297072
